Phenotype: Decreased circulating biotinidase concentration
Species: Homo sapiens
Database: Human Phenotype Ontology gene annotations
Description: Concentration of biotinidase in the blood circulation below the lower limit of normal. Biotidinase is an enzyme that releases biotin from biocytin, the product of biotin-dependent carboxylases degradation.
Identifier: HP:0410145
Synonyms: Decreased biotinidase level
Parent terms: is a Abnormal circulating biotinidase concentration

Genes with this phenotype in their diseases (2):
- BTD (biotinidase): biotinidase deficiency (OMIM:253260); Biotinidase deficiency (ORPHA:79241, very frequent)
- IARS2 (isoleucyl-tRNA synthetase 2, mitochondrial): Leigh syndrome (ORPHA:506, occasional)
